Transcription factor: SP1 (Sp1 transcription factor)
Species: Homo sapiens
Database: ChEA3 tissue library, cervix
Content: genes co-expressed with the factor in samples of this tissue

Co-expressed genes (300):
CNOT1, XPNPEP1, CKAP5, JADE3, ZNF740, PPIP5K1, IPO9, POGK, ABLIM1, MED14, NUP205, SIN3A, RPS6KA3, QSER1, FANCI, SFXN3, MKS1, MCM4, CAPRIN1, MADD, COX15, ARFGEF2, SF3B3, ITPR3, XPO5,
DDB1, TUBGCP4, LIMCH1, CMTR1, AFG3L2, GDA, KDM3B, XPO6, FOXJ3, NCAPD3, SRPK1, TSR1, RFX7, BBX, PHKA1, ZNF592, ZBED10P, GREB1L, ZNF609, AMER1, RNF169, RBBP7, NAT10, TOP2A, TRIM27,
MYO1E, ZDHHC16, MSH6, PLEKHA8P1, NCAPD2, HEATR1, ALDH18A1, BLTP2, RFWD3, GEMIN5, NUP153, OGA, PRC1, GMPS, PHF8, BUB1B, IARS2, RP5-862P8.2, KIF21A, MCM3, KPNB1, WDR76, TMEM164, HACD3, CH17-258A22.4,
NAA40, RP11-227D13.2, SPAG5, OSBP, XPOT, MMS19, KHNYN, RP11-175P13.3, LRPPRC, C8orf74, DIP2B, MSH3, ZNF507, SLC27A2, LARS2, PFKFB2, TRPC4AP, SNX33, SIAH3, IPO7, DCAF1, PARN, ORC1, IQGAP3, NEU3,
PMS2, MPI, CSGALNACT1, PPP1R26, RP11-163E9.1, GPSM2, KIF15, NUDT13, ESYT2, SDHAP2, USP13, NFRKB, ACTR8, ANKRD17, ANKRD27, CDC6, ZKSCAN8, CTPS2, SPATA12, CASC3, TBC1D3L, ITPRID2, NUP155, CPT1A, PUS7,
FBXL4, TCERG1, DUSP5P1, CMTM4, OCRL, MYPN, MRPS30, LIG3, DCAF8, TADA1, NUP188, NUP160, RFT1, RFC5, SMC1A, OSMR, HMGB3P9, NR2C2, EFTUD2, CDAN1, STAT5B, SLC39A14, MTMR4, EEIG2, NADSYN1,
BRCA1, BAIAP2L1, MTR, CPSF7, ANKRD61, SEC24C, ANKS6, ACAD9, TOPBP1, RCOR2, CAP2P1, DDI2, TBC1D8, ASXL1, TTI1, PAN2, RAD51, KDM3A, MTCO1P1, VPS39, SDHA, NCAPG2, AC024937.6, COPA, AKAP1,
CCNYL2, DHX32, RHPN2, RLIM, SPECC1, MSL1, SMG5, CFB, ANAPC1, NFATC2IP, MAPK14, PARP6, MCM7, TTC12, MCM2, SMARCC1, CENPO, NADK2, SENP1, USP24, TOM1L1, NUSAP1, CDCA7L, CIT, OTULIN,
SLC38A1, CPSF6, CTTN, IMPDH2, POLR1B, NUP93, MCCC2, HLTF, SNRNP200, RP11-602M11.4, NUP62CL, FAHD2B, UMPS, HEATR6, CIMAP2, BTRC, PABIR2, MATCAP2, CIAO1, INTS10, PDE8A, IREB2, MGAT5, CPS1, POLR3E,
C1orf226, VPS4A, RP11-493E3.1, FLNB, HMG20A, INTS3, UTP25, ANKRD34A, LEMD2, ZNF398, SCML2, CELF1, ZFYVE19, PLEKHA8, SHTN1, AAGAB, TICRR, RNF216, IDE, EFL1, GOLGA2P7, AP3M1, ZC3HAV1L, DARS2, PRKAB2,
GFM1, CAD, DHX9, PDE8B, PICALM, CRYZP1, DDIT4, INVS, DELE1, WDR3, ENTR1, PODXL, ADCY3, DDX39B, TRAK1, SLF1, XPO1, KIF23, CDK5RAP2, C15orf62, INPP4A, TARS1, UBXN7, CHRNA9, DTL,
ANAPC5, GPR107, ASXL2, KLRC3, RBAK, GPRC5A, COX11, GCFC2, YEATS2, TAF5, CEP85, NIPA1, CCDC6, RBL2, KAT2A, SH2D4A, ZNF770, UQCC1, CAMSAP1, NSUN2, TRIM44, ACADVL, KIAA0753, PRMT3, RP11-390G14.1
